# Ritscher-Schinzel Syndrome 4

Organism: Rattus norvegicus
Source: Rat Genome Database disease ontology annotations
Evidence codes: ISO sequence orthology

Characterized by a constellation of congenital anomalies, including dysmorphic craniofacial features and structural brain anomalies, such as Dandy-Walker malformation, hindbrain malformations, or agenesis of the corpus callosum, associated with global developmental delay and impaired intellectual development. Caused by heterozygous mutation in the DPYSL5 gene on chromosome 2p23. (OMIM)

Genes annotated directly (1):
- Dpysl5 (dihydropyrimidinase-like 5): ISO from OMIM; ISO from ClinVar PMID:25741868

Identifier: DOID:9007567
Synonyms: DPYSL5-RELATED DISORDER; RTSC4
Parent terms: is a Ritscher-Schinzel syndrome
